Phenotype: cell cycle progression: abnormal (quinoxaline)
Species: Saccharomyces cerevisiae S288C
Database: Saccharomyces Genome Database phenotype annotations
Parent terms: is a cell cycle progression: abnormal

Genes whose perturbation gives this phenotype (2):
- MFT1 (Mft1p): null, classical genetics, wt cells treated with quinoxaline and then released are arrested in G2/M phase, followed by an S pha PMID:38283148
- DDC1 (Ddc1p): null, classical genetics, wt cells treated with quinoxaline and then released are arrested in G2/M phase, followed by an S pha PMID:38283148
